Organism: Homo sapiens
Source: Orphanet rare diseases and associated genes

Associated genes (1):
- RCBTB1 (RCC1 and BTB domain containing protein 1): disease-causing germline mutation(s), PMID:27486781

Disease: Reticular dystrophy of the retinal pigment epithelium
A rare, patterned dystrophy of the retinal pigment epithelium, of progressive course, characterized by the presence of a bilateral hyperpigmented reticular pattern resembling a fishnet with knots, resulting in a slowly progressive loss of vision that often only becomes apparent in old age. This disorder is sometimes associated with scleral staphyloma, choroidal neovascularization, convergent strabismus, spherophakia with myopia and luxated lenses, and partial atrophy of the iris.
Identifier: ORPHA:99002
Parent terms: is a Pattern dystrophy
